Organism: Homo sapiens
Source: Orphanet rare diseases and associated genes

Associated genes (1):
- APP (amyloid beta precursor protein): disease-causing germline mutation(s), PMID:1303239

Disease: ABetaA21G amyloidosis
A form of hereditary cerebral hemorrhage with amyloidosis characterized by an age of onset of 45 years of age, progressive Alzheimer's disease-like dementia, and lobar intracerebral hemorrhage in some patients. This subtype is due to a mutation in the APP gene (21q21.2), encoding the beta-amyloid precursor protein. This mutation causes an increased accumulation of amyloid-beta protein in the walls of the arteries and capillaries of the meninges, cerebellar cortex and cerebral cortex, leading to the weakening and eventual rupture of these vessels.
Identifier: ORPHA:324718
Parent terms: is a Hereditary cerebral amyloid angiopathy
